IMP dehydrogenase activity
Homo sapiens, Gene Ontology annotations

Catalysis of the reaction: inosine 5'-phosphate + NAD+ + H2O = xanthosine 5'-phosphate + NADH + H+.

Identifier: GO:0003938
Parent terms: is a oxidoreductase activity, acting on the CH-OH group of donors, NAD or NADP as acceptor
Aspect: molecular function
Evidence codes: EXP inferred from experiment; IBA biological aspect of ancestor; IDA direct assay; IEA electronic annotation; TAS traceable author statement

Genes annotated directly (2):
- IMPDH1 (inosine monophosphate dehydrogenase 1): enables, TAS PMID:1969416; IEA; IBA
- IMPDH2 (inosine monophosphate dehydrogenase 2): enables, TAS PMID:1969416; EXP PMID:7763314; IDA PMID:7903306; IEA; 1 more
